entry into G0 (stationary phase): abnormal
Saccharomyces cerevisiae S288C, Saccharomyces Genome Database phenotype annotations

Entry of cells into the G0 or stationary phase of the mitotic cell cycle, where they enter a quiescent state.

Child terms with annotated genes: entry into G0 (stationary phase): abnormal (sodium chloride) (1)

Genes whose perturbation gives this phenotype (5):
- GVP36 (Gvp36p): null, classical genetics, saturated cultures, cease growth rapidly, with a large decrease in viability compared to wt PMID:18156177
- WHI2 (Whi2p): null, classical genetics, cells arrest as phase-dark, budded cells that fail to accumulate glycogen PMID:15020461
- SPA2 (Spa2p): null, homozygous diploid, nutrient limitation in saturated cultures, percentage of budded cells elevated relative to wildtype (60% vs 27% at 27 hours); decreased heat sh PMID:2647769
- UIP4 (Uip4p): null, classical genetics, null mutant arrests growth in stationary phase with small-sized buds in contrast to the predominantl PMID:41757620
- ARP4 (Arp4p): conditional, classical genetics, permissive temperature (25°C), 60% of cells do not arrest at G1 and enter G0, but instead arrest at G2/M phase; cells are often irr PMID:16672275

Further genes annotated to more specific terms (1):
HOG1
